# MP_GENITAL_HEMORRHAGE

Organism: Mus musculus
Source: MSigDB 2026.2.Mm, Mammalian Phenotype Ontology

bleeding into the genitals

Members (16):
- Fga (fibrinogen alpha chain)
- Efna5 (ephrin A5)
- Fanca (Fanconi anemia, complementation group A)
- Foxs1 (forkhead box S1)
- Esr1 (estrogen receptor 1 (alpha))
- F13a1 (coagulation factor XIII, A1 subunit)
- Prdm1 (PR domain containing 1, with ZNF domain)
- Arid4a (AT-rich interaction domain 4A)
- Fgg (fibrinogen gamma chain)
- Hsf2 (heat shock factor 2)
- Cyp19a1 (cytochrome P450, family 19, subfamily a, polypeptide 1)
- Fshr (follicle stimulating hormone receptor)
- Nr1h3 (nuclear receptor subfamily 1, group H, member 3)
- Inha (inhibin alpha)
- Kpna1 (karyopherin subunit alpha 1)
- Itgb3 (integrin beta 3)

Exact source: MP:0004245
